Organism: Homo sapiens
Source: Harmonizome dataset COSMIC Cell Line Gene Mutation Profiles
Set type: cell line
Association: gene-cell line associations by mutation of gene in cell line
Measurement: gene mutation by data aggregation

Genes (567):
COL20A1, DGCR2, BICRA, WDFY3, MERTK, MMP3, TSKS, NEK3, LRATD1, TTC6, MAST2, FNDC1, MYO7B, HLA-C, OR2G2, ATP9B, ABCA7, GORAB, CDH19, NEBL, TTN, SLC1A1, EDNRB, PRKD1, GPR179,
NELFE, FURIN, ITGA4, VIM, DISP2, USP42, ZC3H7A, STARD3, BUB1B, MKI67, DMGDH, LYST, ENTPD8, MAP3K19, DST, KRT86, PEX13, PDE8A, CTBP2, SEL1L3, STRA6, TDRD5, COL28A1, CNNM2, FERMT3,
CDH23, DNAH3, MUC16, MMAA, SLC26A5, NUF2, CR1L, RBM34, MTMR9, SDK2, MARCHF10, LPCAT1, NTRK2, PTPRT, NUP153, NUP93, PTPN9, CC2D2B, SH3BP5, MACROH2A1, KRTAP10-7, ANKRD26, RTL9, CYP2U1, NBEAL1,
TBCCD1, DISP3, PCDH1, CNOT8, SHC2, CELSR3, EGR1, TBC1D29P, MVD, KDM5D, ZNF277, GRPEL2, MED7, ROCK1, NBEA, ZIK1, MCF2L, ARMC3, ZNF627, OTUD7A, ITPR3, RYR2, APCDD1, PCDH15, NUTM2A,
NECTIN2, PYCR2, ENPP6, USP24, TRIP10, NLRP7, CCDC83, DELE1, ABTB3, NGEF, PRPF40B, FADS1, STAU1, MGAM, DNAH9, WDFY4, LRP8, SLC6A17, UPF1, FKTN, DDRGK1, CDH16, MYH7, SOX18, VCF2,
NUP214, PLCB3, POMT1, YIPF4, DIAPH1, DNAJC21, FCAR, CLVS2, MIA3, DSCAM, ZMYM5, RPE65, TMEM41A, KALRN, LGALS4, IQUB, FAT3, BEND2, ADCY10, METTL13, PWP1, GRIK1, CEACAM5, VAC14, KCNG4,
TMEM198, DHX29, OR4F6, TRIM62, ITGA1, SAC3D1, DSN1, RP1L1, APOBEC3A, SGSM2, TRIM49, DUSP18, TEX2, MAPK8IP2, SYNGR1, ZMYM3, DNAH10, NNT, OR10H5, CLSTN3, NDUFAF3, SLFN13, RANBP2, TCHH, CENPS,
ERICH1, HERC1, PRB2, TRIM61, NUTM2D, QRICH2, TINAG, OPTC, TCOF1, DOT1L, IPO8, FCRL3, IL4, CASP8AP2, MICAL1, TNFAIP3, ZNF182, PRG4, FAM186B, CT45A5, OLFM1, PCDH11Y, THADA, EML3, PRRC2A,
NLRP11, GPR84, TSLIG3B, LTA4H, SNX32, INF2, KAT2B, IDH2, KCTD19, NOTCH2NLA, NME4, ITPRIP, SLC26A1, FAM120B, COL4A4, FOXO3, USP35, P3H1, FSCN3, ATP1A4, GLT8D1, EIF3D, DNAH1, ALPK3, UCHL5,
CDK12, RASA2, MYLK, HCFC1, NAP1L6P, CCAR1, ZNF479, PAPLN, TRIB3, TBC1D2, RPH3A, PIWIL4, SLCO2B1, OR5H15, MYO1G, FSD2, ADAMTSL2, MST1R, IQGAP2, ZFYVE26, CACNA1A, PBXIP1, FLNA, ZNF608, TSHZ1,
MEIS1, NPHP1, SAFB2, ADGRG2, TFCP2L1, MUC4, ZNF358, TOGARAM1, ZNF621, BTN3A3, OR5AN1, MYT1, HLA-DMA, SLC10A5, CTPS1, IL31RA, SYT12, NDRG2, EPHA3, MAP3K1, WDR91, PECR, ARSJ, H2AC17, NUDT7,
CNTN4, A2M, KLHL25, GPR6, POLRMT, SPTBN2, CARMIL3, DAAM1, DNAH17, NBAS, ZNF548, DUS3L, ANKRD20A4P, URB2, DNAH11, ZNF592, SCG3, CFAP46, KCNK18, PPM1E, RELN, DGCR8, SLC4A1AP, LILRA4, PLEKHG3,
TMC3, CCDC144BP, H4C12, TSTD2, ARHGAP15, NAB2, ZFHX3, ANKRD12, TPTE2, PEX11A, AOC3, OR8K3, TTC27, LBX1, CTSC, IFIT1, NAT8, OR6Q1, GABPA, TP53, TLL2, TNK2, HYDIN, SLC22A2, LGALS9C,
P3H2, NPC1, BLZF1, ACTR3B, KCNK4, PTMA, ZNF714, ZMYM6, CFHR2, EIF4G1, DIP2C, FAM171B, ZNRF4, UBXN6, SLFN12, ZNF217, DCLK2, PLXNB3, RBBP8, FLG, EPB41L3, SSTR5, SI, OR14A2, MTSS1,
VWF, ZNF564, DYTN, ABCC4, TRAPPC8, ATP6V0A2, SYTL2, EMILIN2, MFSD2B, EBF4, DMXL1, THBS4, UBE2J1, PLD5, BIRC3, SEMG1, CFAP74, L1TD1, PSKH2, KRT36, CROCC, RASIP1, H3C13, OR5K1, DHRS1,
LZTR1, TNRC6B, CLEC1B, OASL, TRIM21, ANO7, MMP9, KIF4B, SLC16A9, RPL6, SCNN1A, NOTCH1, GGA3, IFI16, PPARGC1A, PRKDC, MPP3, KCNQ5, RGS14, TDRD6, DCTN1, KNTC1, DHODH, OR5K3, FMO3,
HNF1A, RRBP1, DCAF15, GCN1, LIPK, DOCK3, TCP11L2, SLCO1C1, TDRD1, KRTAP19-1, DGKB, OGA, USP13, PRUNE2, UVSSA, RHOBTB3, CACNA1E, SEL1L2, MAP2K7, EXOC6B, GFPT2, FCRL5, SLC43A1, SUPT5H, GSAP,
ZNF700, TSPOAP1, NANS, LGI2, PLA2G4A, BPI, COL11A2, ADGRV1, TBCD, PLK4, PRSS55, TG, TRIM66, BTBD3, ITGAM, VPS13D, SIX4, CCDC144A, ATP7A, MT1E, RASAL2, CEP112, ZXDC, GOLGA8H, PRSS57,
DMBT1, AARS2, SETBP1, FRMD4A, ZNF106, ZNF682, ATP5PB, FMOD, CRYGS, ST7, SMTNL1, TGM2, SNRNP200, LAG3, ADPRS, ASTN2, VWA2, DHTKD1, ADSS1, MLXIPL, ADAP2, ATP10B, PARP2, SERPIND1, MYO9A,
LMF1, ZBTB46, KCNN2, SSC5D, ATP2A3, CDH17, LRRC34, FBN1, HPX, OTOP3, MBP, RPTN, ATM, ZNF407, PKHD1L1, ARHGAP45, MYCT1, IGF1, RBMS2, ETFBKMT, EDEM2, SFTPA2, OR6C75, YARS2, TAAR5,
ZCCHC14, MFRP, OR2T33, RAB11A, NRROS, ZNF461, RECQL4, LRRIQ1, C1S, BLTP2, DOP1B, RPS4Y1, ITIH6, KPNA3, TBC1D22A, RFPL1, SYNE1, PLA2G2F, PLCD1, EEPD1, ZBTB7B, DNM2, ARID1B, GGA1, ITIH2,
CCT8L2, SRCAP, CASP6, KIFAP3, OPRPN, TMEM39A, ABCB5, CAD, SLC4A8, KHDRBS2, SEC16A, CCDC61, AKT1, ATP4A, POU5F1, PATZ1, ATP13A5, SASH1, H2AC8, SLC26A9, ENTREP1, BEND7, DCST2, FZD8, OTUD4,
CHRNA7, ACOT2, PCDHA12, MAGEC1, MOGAT1, CFAP45, RFPL3, LTB, HLA-DMB, GPRC6A, TEC, LITAF, FAM111A, SMUG1, TKTL2, CWC22, UAP1

Gene list: KP-N-YS
